Organism: Homo sapiens
Source: Harmonizome dataset GeneRIF Biological Term Annotations
Set type: biological term
Association: gene-biological term associations from literature-supported statements describing functions of genes
Measurement: association by literature curation

Genes (20):
P2RY6 ARRB2 GPR17 AKT1 P2RY12 P2RY14 ARRB1 LPAR6 P2RY1 CXCL8 PRKCD GPR87 TBXA2R P2RY11 ARF6 IL6 P2RY2 HTR1D P2RX1 PIK3CG

Gene set: p2y
